Pathway Commons Protein-Protein Interactions
Organism: Homo sapiens
Source: Harmonizome
Protein-protein interactions from low-throughput or high-throughput studies aggregated by Pathway Commons from the following databases: Reactome, NCI Pathways, PhosphoSite, HumanCyc, HPRD, PANTHER, DIP, BioGRID, IntAct, BIND, Transfac, MiRTarBase, Drugbank, Recon X, Comparative Toxicogenomics Database, and KEGG

OST4: RPN1, SEC61B, STT3A, STT3B
  oligosaccharyltransferase 4 homolog (S. cerevisiae).  (NCBI Entrez Gene Database, 100128731)
ATP8B4: CDC50A, CDC50B
  ATPase, class I, type 8B, member 4. This gene encodes a member of the cation transport ATPase (P-type) family and type IV subfamily. The encoded protein is involved in phospholipid transport in the cell membrane. Alternative splicing results in multiple transcript variants. [provided by RefSeq, Jan 2013] (NCBI Entrez Gene Database, 79895)
ZNF692: NRF1, PRKAA1
  zinc finger protein 692.  (NCBI Entrez Gene Database, 55657)
MICALCL: RAB1B
  MICAL C-terminal like.  (NCBI Entrez Gene Database, 84953)
HHAT: DHH, IHH, SHH, UBC
  hedgehog acyltransferase. 'Skinny hedgehog' (SKI1) encodes an enzyme that acts within the secretory pathway to catalyze amino-terminal palmitoylation of 'hedgehog' (see MIM 600725).[supplied by OMIM, Jul 2002] (NCBI Entrez Gene Database, 55733)
RNF157: UBE2G2
  ring finger protein 157.  (NCBI Entrez Gene Database, 114804)
TSPY8: UBC
  testis specific protein, Y-linked 8.  (NCBI Entrez Gene Database, 728403)
ZSCAN4: SMAD1, SMAD9
  zinc finger and SCAN domain containing 4. The ZSCAN4 gene encodes a protein involved in telomere maintenance and with a key role in the critical feature of mouse embryonic stem (ES) cells, namely, defying cellular senescence and maintaining normal karyotype for many cell divisions in culture (Zalzman et al., 2010 [PubMed 20336070]).[supplied by OMIM, May 2010] (NCBI Entrez Gene Database, 201516)
TRIM49: BLM, HSP90AA1, HSP90AB1
  tripartite motif containing 49. The protein encoded by this gene contains a RING zinc finger, a motif known to be involved in protein-protein interactions. This gene has been found to be preferentially expressed in testis. Related pseudogenes and gene duplicates have also been identified on chromosome 11. [provided by RefSeq, Aug 2010] (NCBI Entrez Gene Database, 57093)
LMBRD2: UBC
  LMBR1 domain containing 2.  (NCBI Entrez Gene Database, 92255)
TEX101: BRCA1
  testis expressed 101.  (NCBI Entrez Gene Database, 83639)
DNAJC22: UBC
  DnaJ (Hsp40) homolog, subfamily C, member 22.  (NCBI Entrez Gene Database, 79962)
PNLIP: CLPS, LMF1, RBP2, YWHAE
  pancreatic lipase. This gene is a member of the lipase gene family. It encodes a carboxyl esterase that hydrolyzes insoluble, emulsified triglycerides, and is essential for the efficient digestion of dietary fats. This gene is expressed specifically in the pancreas. [provided by RefSeq, Jul 2008] (NCBI Entrez Gene Database, 5406)
TTLL4: UBC
  tubulin tyrosine ligase-like family member 4.  (NCBI Entrez Gene Database, 9654)
FAM69B: CAND1, RBMS2
  family with sequence similarity 69, member B. This gene encodes a member of the FAM69 family of cysteine-rich type II transmembrane proteins. These proteins localize to the endoplasmic reticulum but their specific functions are unknown. [provided by RefSeq, Nov 2011] (NCBI Entrez Gene Database, 138311)
CISD3: UBC
  CDGSH iron sulfur domain 3. CISD3 is a member of the CDGSH domain-containing family, which may play a role in regulating electron transport and oxidative phosphorylation (Wiley et al., 2007 [PubMed 17376863]).[supplied by OMIM, Apr 2008] (NCBI Entrez Gene Database, 284106)
FAM47E: NRF1
  family with sequence similarity 47, member E.  (NCBI Entrez Gene Database, 100129583)
TARSL2: PRKAB1, TRAF6, UBC
  threonyl-tRNA synthetase-like 2.  (NCBI Entrez Gene Database, 123283)
TMEM237: NRF1, PRNP, UBC
  transmembrane protein 237. The protein encoded by this gene is a tetraspanin protein that is thought to be involved in WNT signaling. Defects in this gene are a cause of Joubert syndrome-14. Two transcript variants encoding different isoforms have been found for this gene. [provided by RefSeq, Jan 2012] (NCBI Entrez Gene Database, 65062)
AGXT: ACAT1, BMI1, PEX5, SNCAIP, YWHAE
  alanine-glyoxylate aminotransferase. This gene is expressed only in the liver and the encoded protein is localized mostly in the peroxisomes, where it is involved in glyoxylate detoxification. Mutations in this gene, some of which alter subcellular targetting, have been associated with type I primary hyperoxaluria. [provided by RefSeq, Jul 2008] (NCBI Entrez Gene Database, 189)
TPTE2: BRCA1, LGR4, LYN
  transmembrane phosphoinositide 3-phosphatase and tensin homolog 2. TPIP is a member of a large class of membrane-associated phosphatases with substrate specificity for the 3-position phosphate of inositol phospholipids.[supplied by OMIM, Jul 2002] (NCBI Entrez Gene Database, 93492)
N6AMT2: NDN, NRF1
  N-6 adenine-specific DNA methyltransferase 2 (putative).  (NCBI Entrez Gene Database, 221143)
FAIM2: FAS, HNF4A
  Fas apoptotic inhibitory molecule 2.  (NCBI Entrez Gene Database, 23017)
P2RY8: UBC
  purinergic receptor P2Y, G-protein coupled, 8. The protein encoded by this gene belongs to the family of G-protein coupled receptors, that are preferentially activated by adenosine and uridine nucleotides. This gene is moderately expressed in undifferentiated HL60 cells, and is located on both chromosomes X and Y. [provided by RefSeq, Jul 2008] (NCBI Entrez Gene Database, 286530)
GPR142: LNX1
  G protein-coupled receptor 142. GPR142 is a member of the rhodopsin family of G protein-coupled receptors (GPRs) (Fredriksson et al., 2003 [PubMed 14623098]).[supplied by OMIM, Mar 2008] (NCBI Entrez Gene Database, 350383)
GPR160: HNF4A
  G protein-coupled receptor 160.  (NCBI Entrez Gene Database, 26996)
DTD2: APP, ELAVL1, HDHD2
  D-tyrosyl-tRNA deacylase 2 (putative).  (NCBI Entrez Gene Database, 112487)
HILPDA: E2F1, FZD10, NRF1, TAF1, UBC
  hypoxia inducible lipid droplet-associated.  (NCBI Entrez Gene Database, 29923)
FAM212A: APP
  family with sequence similarity 212, member A.  (NCBI Entrez Gene Database, 389119)
CAMSAP1: CDK2, SKIL, SMAD1, SMAD9, SPTBN1, UBC
  calmodulin regulated spectrin-associated protein 1.  (NCBI Entrez Gene Database, 157922)
